Disease: multiple congenital anomalies-hypotonia-seizures syndrome 4
Species: Rattus norvegicus
Database: Alliance of Genome Resources disease annotations
Description: A multiple congenital anomalies-hypotonia-seizures syndrome characterized by onset in the first months of life of refractory seizures and severe global developmental delay that has material basis in homozygous or compound heterozygous mutation in the PIGQ gene on chromosome 16p13.3.
Identifier: DOID:0112213
Synonyms: DEE77; developmental and epileptic encephalopathy 77; early infantile epileptic encephalopathy 77; EIEE77; glycosylphosphatidylinositol biosynthesis defect 19; GPIBD19
Parent terms: is a early infantile epileptic encephalopathy; is a autosomal recessive disease; is a multiple congenital anomalies-hypotonia-seizures syndrome; is a developmental and epileptic encephalopathy; is a Glycosylphosphatidylinositol Deficiency
Evidence codes: IEA electronic annotation

Associated genes (1):
- Pigq (phosphatidylinositol glycan anchor biosynthesis, class Q): implicated via orthology, IEA based on PIGQ (Hsa)
